Gene set: tooth
Species: Homo sapiens
Database: Harmonizome dataset TISSUES Curated Tissue Protein Expression Evidence Scores
Description: 1: One of the hard bony appendages that are borne on the jaws or in many of the lower vertebrates on other bones in the walls of the mouth or pharynx and serve especially for the prehension and mastication of food and as weapons of offense and defense. 2: Any of various usually hard and sharp processes especially about the mouth of an invertebrate. (BRENDA Tissue and Enzyme Source Ontology, BTO_0000397)
Set type: tissue
Association: protein-tissue associations by integrating evidence from manual literature curation
Measurement: association by literature curation

Genes (12):
- DMP1 (dentin matrix acidic phosphoprotein 1)
- TMTC3 (transmembrane O-mannosyltransferase targeting cadherins 3)
- NIP7 (nucleolar pre-rRNA processing protein NIP7)
- POSTN (periostin)
- GATB (glutamyl-tRNA amidotransferase subunit B)
- AMBN (ameloblastin)
- DSPP (dentin sialophosphoprotein)
- CEMP1 (cementum protein 1)
- FNDC3A (fibronectin type III domain containing 3A)
- MMP20 (matrix metallopeptidase 20)
- MSX2 (msh homeobox 2)
- NUDC (nuclear distribution C, dynein complex regulator)
